# response to magnesium ion

Organism: Gallus gallus
Source: Gene Ontology annotations
Aspect: biological process
Evidence codes: IEA electronic annotation

Any process that results in a change in state or activity of a cell or an organism (in terms of movement, secretion, enzyme production, gene expression, etc.) as a result of a magnesium ion stimulus.

Genes annotated directly (1):
- THBS1 (thrombospondin 1): involved in, IEA

Further genes annotated to more specific terms (3):
- KCNA1 (potassium voltage-gated channel subfamily A member 1)
- FBP1 (fructose-bisphosphatase 1)
- SLC41A1 (solute carrier family 41 member 1)

Identifier: GO:0032026
Parent terms: is a response to metal ion
Child terms with annotated genes: cellular response to magnesium ion (3)
